cardiac muscle tissue development
Rattus norvegicus, Gene Ontology annotations

The process whose specific outcome is the progression of cardiac muscle over time, from its formation to the mature structure.

Identifier: GO:0048738
Synonyms: heart muscle development
Parent terms: is a striated muscle tissue development; part of heart development
Child terms with annotated genes: cardiac conduction system development (21); atrioventricular node development (6); atrial cardiac muscle tissue development (22); ventricular cardiac muscle tissue development (69); cardiac muscle cell differentiation (130); cardiac muscle tissue morphogenesis (69); cardiac muscle tissue growth (50)
Aspect: biological process
Evidence codes: IBA biological aspect of ancestor; IEA electronic annotation; ISO sequence orthology; ISS sequence or structural similarity

Genes annotated directly (8):
- Bmp5 (bone morphogenetic protein 5): involved in, IEA; ISO
- Bmp7 (bone morphogenetic protein 7): involved in, IEA; ISO
- Mybpc1 (myosin binding protein C1): involved in, IBA
- Myl7 (myosin light chain 7): involved in, IBA
- Ndufv2 (NADH:ubiquinone oxidoreductase core subunit V2): involved in, ISO
- Prmt1 (protein arginine methyltransferase 1): involved in, ISS; ISO
- Rbp4 (retinol binding protein 4): involved in, ISO
- Sin3b (SIN3 transcription regulator family member B): involved in, ISO

Genes annotated directly: acts upstream of or within, ISO (18):
- Aldh1a2 (aldehyde dehydrogenase 1 family, member A2)
- Csrp3 (cysteine and glycine rich protein 3)
- Gata4 (GATA binding protein 4)
- Gata6 (GATA binding protein 6)
- Gjc1 (gap junction protein, gamma 1)
- Hspg2 (heparan sulfate proteoglycan 2)
- Itgb1 (integrin subunit beta 1)
- Large1 (LARGE xylosyl- and glucuronyltransferase 1)
- Mrtfb (myocardin related transcription factor B)
- Mtor (mechanistic target of rapamycin kinase)
- Nkx2-5 (NK2 homeobox 5)
- Nprl3 (NPR3-like, GATOR1 complex subunit)
- Nrg1 (neuregulin 1)
- Pitx2 (paired-like homeodomain 2)
- Pln (phospholamban)
- Pten (phosphatase and tensin homolog)
- Tbx2 (T-box transcription factor 2)
- Zfpm2 (zinc finger protein, multitype 2)

Shown not to apply (1):
- Bmpr2 (bone morphogenetic protein receptor type 2): involved in, ISO

Further genes annotated to more specific terms (197):
Agtr2 Pou4f1 Adprhl1 Hnrnpu Prkar1a Irx3 Sik1 Tnni3 Slc8a1 Arid2 Cav3 Ccnb1 Atg5 Mylk3 Dicer1 Tbx3 Mir23a Mir24-1 Egln1 Mir199a2 Tnni1 Nebl Cdk1 Myo18b Nog
Mbd3 Mybpc3 Dipk2a Ednra Myh11 Asb2 Tbx5 Ppp1r13l Ang2 Mir208a Prox1 Trex1 Kras Smad4 Mir223 Col14a1 Tnnc1 Actn2 Wt1 Eng Tgfbr3 Bmp10 Mef2c Hdac2 Abcc2
Slc9a1 Tgfb1 Carmn Tgfb2 Mesp1 Rxrb Alpk2 Foxc2 Med1 Mir21 Adra1b Smad7 Rxra Agt Mbd1 Wnt2 Mir24-2 Sgcd Fhl2 Myl3 Hey1 Hey2 Tgfbr1 Acadm Xirp2
Atg7 Calr Rara Cripto Kcnj8 Bmp4 Gja5 Foxh1 Actc1 Popdc2 Mir214 Dsg2 Speg Abcb1a Tcap Dll4 Mecp2 Nppa Pkp2 Alpk3 Meis1 Arid1a Zfpm1 Ly6e Nppb
Chd7 Plec Foxc1 Popdc1 Fes Tbx20 Foxp1 Vegfa Heg1 Gsk3b Ccm2l Camk2d Sox6 Myh7 Ift20 Xirp1 Mir23b Pdgfrb Grem1 Isl1 Myl2 Asz1 Timm44 Csf1r C16h10orf71
Col11a1 Nrap Nox4 Myh10 Tsc1 Wnt3a Tnnt2 Sirt6 Lmna Smad1 Fhod3 Notch1 Acvr1 Sgcb Srf Hand1 Mylk2 Sorbs2 Tpm1 Bcl2l13 Fkbp1a Maml1 Rbpj Akap13 Met
S1pr1 Ski Abl1 Abcg2 Kdm6b Pdlim5 Tbx18 Shox2 Cxadr Naglu Bmpr1a Ctcf Nkx2-6 Cby1 Lrp2 Ifitm3 Lrrc10 Marcks Prickle1 Pdgfra Zmpste24 Myocd Myh6 Rarb Mir195
Greb1l Ankrd1 Ube4b Mbd2 Adra1a Ift88 Id2 Tenm4 Kcnj11 Fgfr2 Cdc42 Zic3 Ttn Cacybp Ryr2 Map2k4 Syne1 Mir1 Prkg1 Ptcd2 Bmp2 Dsp
